Organism: Mus musculus
Source: Enrichr library KEGG 2019 Mouse
Set type: genes taking part in a curated pathway
Resource: https://www.kegg.jp/

Genes (93):
Cd59a Il11ra2 Il7 H2-Aa Cd24a Thpo Il4ra Gp1bb Itga4 Tfrc Itga2b Flt3 Cd2 Il11ra3 Cd44 Ms4a1 Anpep Cd3g Cd33 Cd19 Cd5 Cd1d1 Cd34 Cd37 Cd14
Cd36 Il3 Gp5 H2-DMa Gypa Tnf H2-Ob Cd59b Csf3 Itga1 Cd1d2 Il5 H2-DMb2 H2-Ea Cd7 Itga6 Itga2 Itgb3 Fcer2a Flt3l Itga3 Cd38 Il3ra Il1a Csf1r
Il1r2 Cd3d Cd55b Fcgr1 Cd8b1 LOC641025 Kitl Csf2 Il5ra Epo Epor Cd4 Cd8a Il1r1 Kit Siglech H2-Eb1 Gp1ba Itga5 Cd55 Csf2ra Csf3r Gp9 Il9r Il11ra1
Cd22 Il7r Cd9 H2-DMb1 Il4 Cd3e Il11 Dntt Mme Csf1 H2-Ab1 Il6ra Il1b Il2ra Cr2 H2-Oa Il6 Itgam

Gene set: Hematopoietic cell lineage
